GO term: 10-formyltetrahydrofolate biosynthetic process
Species: Nakaseomyces glabratus CBS 138
Database: Gene Ontology annotations
Description: The chemical reactions and pathways resulting in the formation of 10-formyltetrahydrofolate, the formylated derivative of tetrahydrofolate.
Identifier: GO:0009257
Synonyms: 10-formyl-THF biosynthesis; 10-formyl-THF biosynthetic process; 10-formyltetrahydrofolate anabolism; 10-formyltetrahydrofolate biosynthesis; 10-formyltetrahydrofolate formation; 10-formyltetrahydrofolate synthesis
Parent terms: is a 10-formyltetrahydrofolate metabolic process; is a dicarboxylic acid biosynthetic process; is a tetrahydrofolate biosynthetic process
Aspect: biological process
Evidence codes: IEA electronic annotation

Genes annotated directly (1):
- CAGL0K00913g: acts upstream of or within, IEA
